UCGUGCA
Homo sapiens, miEAA, miRBase Seed family mature

microRNAs (3):
- hsa-miR-517a-3p
- hsa-miR-517b-3p
- hsa-miR-517c-3p
